Organism: Canis lupus familiaris
Source: Gene Ontology annotations
Aspect: cellular component
Evidence codes: IBA biological aspect of ancestor; IEA electronic annotation

Genes annotated directly (6):
- CDK5RAP2 (CDK5 regulatory subunit associated protein 2): colocalizes with, IEA
- MZT1 (mitotic spindle organizing protein 1): part of, IEA
- NME7 (NME/NM23 family member 7): part of, IEA
- TUBG1 (tubulin, gamma 1): part of, IBA
- TUBG2: part of, IBA
- TUBGCP6 (tubulin gamma complex component 6): part of, IEA

GO term: gamma-tubulin ring complex
A complex of gamma tubulin and associated proteins thought to be formed by multimerization of gamma-tubulin small complexes. An example of this structure is found in Schizosaccharomyces pombe.
Identifier: GO:0000931
Synonyms: gamma-TuRC
Parent terms: is a gamma-tubulin complex
